Organism: Xenopus laevis
Source: Gene Ontology annotations
Aspect: molecular function
Evidence codes: IEA electronic annotation

Genes annotated directly: enables, IEA (11):
- extl3.L (exostosin like glycosyltransferase 3 L homeolog)
- extl3.S (exostosin like glycosyltransferase 3 S homeolog)
- fshr.L
- fshr.S
- gnrhr.L
- lgr4.L
- lgr4.S
- lgr5.L
- lgr5.S
- lhcgr.L
- lhcgr.S

Further genes annotated to more specific terms (2):
- insr.L
- mchr1.2.L

GO term: protein-hormone receptor activity
Combining with a protein hormone to initiate a change in cell activity.
Identifier: GO:0016500
Parent terms: is a signaling receptor activity
Child terms with annotated genes: follicle-stimulating hormone receptor activity (2); luteinizing hormone receptor activity (2); insulin receptor activity (1); melanin-concentrating hormone receptor activity (1)
